neurogenic-type arthrogryposis multiplex congenita-2
Rattus norvegicus, Alliance of Genome Resources disease annotations

An arthrogryposis multiplex congenita that is characterized by congenital contractures at the elbows and knees, myopathy, absence of muscle spindles, congenital heart disease and spinal motor neuron depletion, and has material basis in autosomal recessive inheritance of homozygous mutation in the endoplasmic reticulum-golgi intermediate compartment protein 1 gene (ERGIC1) on chromosome region 5q35.

Identifier: DOID:0090124
Synonyms: AMC2; AMCN; AMC, neurogenic type; arthrogryposis multiplex congenita neurogenic type; neurogenic arthrogryposis multiplex congenita; neurogenic arthrogryposis multiplex congenita 2
Parent terms: is a arthrogryposis multiplex congenita
Evidence codes: IEA electronic annotation

Associated genes (1):
- Ergic1 (endoplasmic reticulum-golgi intermediate compartment 1): implicated via orthology, IEA based on ERGIC1 (Hsa)
